Organism: Homo sapiens
Source: miEAA, NPInter mature

microRNAs (22):
- hsa-miR-1271-3p
- hsa-miR-130a-3p
- hsa-miR-134-5p
- hsa-miR-144-3p
- hsa-miR-182-3p
- hsa-miR-185-3p
- hsa-miR-212-5p
- hsa-miR-216a-3p
- hsa-miR-3118
- hsa-miR-326
- hsa-miR-330-3p
- hsa-miR-3681-3p
- hsa-miR-4306
- hsa-miR-454-3p
- hsa-miR-4644
- hsa-miR-520f-3p
- hsa-miR-582-3p
- hsa-miR-670-5p
- hsa-miR-760
- hsa-miR-876-5p
- hsa-miR-9-5p
- hsa-miR-96-5p

microRNA set: RP11-141O15.1
